Organism: Homo sapiens
Source: Harmonizome dataset NURSA Protein Complexes
Set type: protein complex
Association: protein-protein complex associations by identification of protein in complex recovered using IP-MS
Measurement: protein complex by immuno-precipitation followed by mass spectrometry

Genes (122):
- ACTG1 (actin gamma 1)
- ACTL6A (actin like 6A)
- AHCTF1 (AT-hook containing transcription factor 1)
- ALYREF (Aly/REF export factor)
- ARID2 (AT-rich interaction domain 2)
- BBX (BBX high mobility group box domain containing)
- CCT4 (chaperonin containing TCP1 subunit 4)
- CCT8 (chaperonin containing TCP1 subunit 8)
- CD2AP (CD2 associated protein)
- CDC123 (cell division cycle 123)
- CEP170 (centrosomal protein 170)
- CHMP5 (charged multivesicular body protein 5)
- CHTOP (chromatin target of PRMT1)
- CKAP5 (cytoskeleton associated protein 5)
- CLASP1 (cytoplasmic linker associated protein 1)
- CLASP2 (cytoplasmic linker associated protein 2)
- CLTCL1 (clathrin heavy chain like 1)
- CNOT1 (CCR4-NOT transcription complex subunit 1)
- CNOT2 (CCR4-NOT transcription complex subunit 2)
- CTPS1 (CTP synthase 1)
- CTPS2 (CTP synthase 2)
- DDX3X (DEAD-box helicase 3 X-linked)
- DDX5 (DEAD-box helicase 5)
- DOCK6 (dedicator of cytokinesis 6)
- DOCK7 (dedicator of cytokinesis 7)
- DSP (desmoplakin)
- DYNC1H1 (dynein cytoplasmic 1 heavy chain 1)
- DYNC1LI1 (dynein cytoplasmic 1 light intermediate chain 1)
- EIF2B4 (eukaryotic translation initiation factor 2B subunit delta)
- EIF2S3 (eukaryotic translation initiation factor 2 subunit gamma)
- EIF4A2 (eukaryotic translation initiation factor 4A2)
- EIF4A3 (eukaryotic translation initiation factor 4A3)
- EP400 (E1A binding protein p400)
- EPRS1 (glutamyl-prolyl-tRNA synthetase 1)
- ETS2 (ETS proto-oncogene 2, transcription factor)
- FLNA (filamin A)
- GBF1 (golgi brefeldin A resistant guanine nucleotide exchange factor 1)
- GCN1 (GCN1 activator of EIF2AK4)
- GTF3C1 (general transcription factor IIIC subunit 1)
- H1-2 (H1.2 linker histone, cluster member)
- H2AC25 (H2A clustered histone 25)
- HCFC1 (host cell factor C1)
- HNRNPA1 (heterogeneous nuclear ribonucleoprotein A1)
- HNRNPA2B1 (heterogeneous nuclear ribonucleoprotein A2/B1)
- HNRNPK (heterogeneous nuclear ribonucleoprotein K)
- HNRNPM (heterogeneous nuclear ribonucleoprotein M)
- HNRNPR (heterogeneous nuclear ribonucleoprotein R)
- HNRNPU (heterogeneous nuclear ribonucleoprotein U)
- HNRNPUL2 (heterogeneous nuclear ribonucleoprotein U like 2)
- HSP90AA1 (heat shock protein 90 alpha family class A member 1)
- HSP90AB1 (heat shock protein 90 alpha family class B member 1)
- HSPA1B (heat shock protein family A (Hsp70) member 1B)
- HSPA1L (heat shock protein family A (Hsp70) member 1 like)
- HSPA5 (heat shock protein family A (Hsp70) member 5)
- HSPA6 (heat shock protein family A (Hsp70) member 6)
- HSPA8 (heat shock protein family A (Hsp70) member 8)
- HSPA9 (heat shock protein family A (Hsp70) member 9)
- HSPB1 (heat shock protein family B (small) member 1)
- HSPD1 (heat shock protein family D (Hsp60) member 1)
- IRS2 (insulin receptor substrate 2)
- KIF11 (kinesin family member 11)
- KIF5B (kinesin family member 5B)
- KPNB1 (karyopherin subunit beta 1)
- LMNA (lamin A/C)
- LRCH1 (leucine rich repeats and calponin homology domain containing 1)
- MATR3 (matrin 3)
- MSH2 (mutS homolog 2)
- NFRKB (nuclear factor related to kappaB binding protein)
- NOLC1 (nucleolar and coiled-body phosphoprotein 1)
- NONO (non-POU domain containing octamer binding)
- NPM1 (nucleophosmin 1)
- NSD1 (nuclear receptor binding SET domain protein 1)
- NUMA1 (nuclear mitotic apparatus protein 1)
- NUP153 (nucleoporin 153)
- PATL1 (PAT1 homolog 1, processing body mRNA decay factor)
- PBRM1 (polybromo 1)
- PCBP1 (poly(rC) binding protein 1)
- PCBP2 (poly(rC) binding protein 2)
- PIK3AP1 (phosphoinositide-3-kinase adaptor protein 1)
- PUF60 (poly(U) binding splicing factor 60)
- QKI (QKI, KH domain containing RNA binding)
- RACGAP1 (Rac GTPase activating protein 1)
- RBM25 (RNA binding motif protein 25)
- RFC1 (replication factor C subunit 1)
- RFC3 (replication factor C subunit 3)
- RFC4 (replication factor C subunit 4)
- RIF1 (replication timing regulatory factor 1)
- RNF220 (ring finger protein 220)
- RPL23AP5 (ribosomal protein L23a pseudogene 5)
- RPL7A (ribosomal protein L7a)
- RPLP0 (ribosomal protein lateral stalk subunit P0)
- RPLP2 (ribosomal protein lateral stalk subunit P2)
- RPS3 (ribosomal protein S3)
- SAMD1 (sterile alpha motif domain containing 1)
- SCAF4 (SR-related CTD associated factor 4)
- SCAF8 (SR-related CTD associated factor 8)
- SEC16A (SEC16 homolog A, endoplasmic reticulum export factor)
- SEPTIN2 (septin 2)
- SEPTIN9 (septin 9)
- SF3B3 (splicing factor 3b subunit 3)
- SMARCA4 (SWI/SNF related BAF chromatin remodeling complex subunit ATPase 4)
- SMARCAD1 (SNF2 related chromatin remodeling ATPase with DExD box 1)
- SMARCC2 (SWI/SNF related BAF chromatin remodeling complex subunit C2)
- SPEN (spen family transcriptional repressor)
- TACC3 (transforming acidic coiled-coil containing protein 3)
- TANC1 (tetratricopeptide repeat, ankyrin repeat and coiled-coil containing 1)
- TBC1D15 (TBC1 domain family member 15)
- TCOF1 (treacle ribosome biogenesis factor 1)
- TOP2A (DNA topoisomerase II alpha)
- TPR (translocated promoter region, nuclear basket protein)
- TRIM28 (tripartite motif containing 28)
- TRIP13 (thyroid hormone receptor interactor 13)
- TUBA1C (tubulin alpha 1c)
- TUBB (tubulin beta class I)
- TUBB3 (tubulin beta 3 class III)
- TUBB4B (tubulin beta 4B class IVb)
- UBR5 (ubiquitin protein ligase E3 component n-recognin 5)
- VTA1 (vesicle trafficking 1)
- WNK1 (WNK lysine deficient protein kinase 1)
- YEATS2 (YEATS domain containing 2)
- ZBTB21 (zinc finger and BTB domain containing 21)
- ZNF687 (zinc finger protein 687)

Set: BL4506 (SMARCAD1)
